protein catabolic process (GO:0030163)
Mus musculus, miEAA, GO Annotations indirect mature

microRNAs (185):
mmu-let-7a-5p mmu-let-7b-5p mmu-let-7c-5p mmu-let-7d-5p mmu-let-7e-5p mmu-let-7f-5p mmu-let-7g-5p mmu-let-7i-5p mmu-miR-101a-3p mmu-miR-105 mmu-miR-106a-5p mmu-miR-10a-5p mmu-miR-10b-5p mmu-miR-1192 mmu-miR-1195 mmu-miR-1199-5p mmu-miR-122-5p mmu-miR-124-3p mmu-miR-129-5p mmu-miR-132-3p mmu-miR-136-5p mmu-miR-139-5p mmu-miR-143-5p mmu-miR-145a-5p mmu-miR-146a-3p
mmu-miR-146a-5p mmu-miR-146b-5p mmu-miR-149-5p mmu-miR-150-5p mmu-miR-155-5p mmu-miR-15a-5p mmu-miR-17-5p mmu-miR-181a-5p mmu-miR-181b-5p mmu-miR-182-5p mmu-miR-185-5p mmu-miR-188-3p mmu-miR-1894-3p mmu-miR-1894-5p mmu-miR-1896 mmu-miR-1897-5p mmu-miR-190a-5p mmu-miR-1912-3p mmu-miR-194-5p mmu-miR-1942 mmu-miR-1946a mmu-miR-1946b mmu-miR-1953 mmu-miR-195a-5p mmu-miR-1961
mmu-miR-1971 mmu-miR-1981-5p mmu-miR-1983 mmu-miR-199a-3p mmu-miR-19b-3p mmu-miR-204-5p mmu-miR-20a-5p mmu-miR-212-3p mmu-miR-214-3p mmu-miR-216b-5p mmu-miR-21a-5p mmu-miR-223-3p mmu-miR-23a-3p mmu-miR-23a-5p mmu-miR-23b-3p mmu-miR-24-3p mmu-miR-26a-5p mmu-miR-27a-3p mmu-miR-27b-3p mmu-miR-290a-5p mmu-miR-291a-3p mmu-miR-291b-3p mmu-miR-292a-5p mmu-miR-294-3p mmu-miR-295-3p
mmu-miR-297a-5p mmu-miR-297b-3p mmu-miR-298-5p mmu-miR-29b-1-5p mmu-miR-301b-3p mmu-miR-302a-3p mmu-miR-302b-3p mmu-miR-302d-3p mmu-miR-3057-3p mmu-miR-3059-5p mmu-miR-3060-3p mmu-miR-3065-5p mmu-miR-3073a-5p mmu-miR-3074-2-3p mmu-miR-3082-5p mmu-miR-3087-3p mmu-miR-3089-5p mmu-miR-3093-5p mmu-miR-30e-5p mmu-miR-3110-5p mmu-miR-3113-5p mmu-miR-320-3p mmu-miR-324-3p mmu-miR-329-3p mmu-miR-335-3p
mmu-miR-338-5p mmu-miR-339-5p mmu-miR-340-5p mmu-miR-342-5p mmu-miR-343 mmu-miR-344d-3p mmu-miR-344e-3p mmu-miR-3470b mmu-miR-3473a mmu-miR-3473c mmu-miR-34a-3p mmu-miR-34a-5p mmu-miR-34c-5p mmu-miR-351-5p mmu-miR-362-3p mmu-miR-362-5p mmu-miR-363-5p mmu-miR-376c-3p mmu-miR-377-3p mmu-miR-380-3p mmu-miR-381-3p mmu-miR-410-3p mmu-miR-412-3p mmu-miR-425-5p mmu-miR-433-3p
mmu-miR-448-5p mmu-miR-466a-3p mmu-miR-466d-3p mmu-miR-466d-5p mmu-miR-466e-3p mmu-miR-466f-3p mmu-miR-466g mmu-miR-466h-3p mmu-miR-466h-5p mmu-miR-466i-3p mmu-miR-466i-5p mmu-miR-466j mmu-miR-466k mmu-miR-466l-5p mmu-miR-466m-3p mmu-miR-466m-5p mmu-miR-466n-5p mmu-miR-466o-3p mmu-miR-467f mmu-miR-467g mmu-miR-470-5p mmu-miR-490-5p mmu-miR-495-3p mmu-miR-503-5p mmu-miR-504-5p
mmu-miR-5101 mmu-miR-511-3p mmu-miR-5125 mmu-miR-5127 mmu-miR-5135 mmu-miR-532-3p mmu-miR-539-3p mmu-miR-541-5p mmu-miR-546 mmu-miR-574-5p mmu-miR-665-3p mmu-miR-669c-5p mmu-miR-669f-3p mmu-miR-669h-5p mmu-miR-669m-5p mmu-miR-669n mmu-miR-673-5p mmu-miR-686 mmu-miR-687 mmu-miR-692 mmu-miR-703 mmu-miR-706 mmu-miR-709 mmu-miR-712-5p mmu-miR-743a-3p
mmu-miR-743b-3p mmu-miR-759 mmu-miR-760-3p mmu-miR-804 mmu-miR-871-5p mmu-miR-876-5p mmu-miR-882 mmu-miR-9-5p mmu-miR-93-5p mmu-miR-98-5p
